# Non-Hereditary Clear Cell Renal Cell Carcinoma

Organism: Homo sapiens
Source: Enrichr library DisGeNET
Set type: genes associated with a disease
Resource: https://www.disgenet.org

Genes (10):
- SETD2 (SET domain containing 2, histone lysine methyltransferase)
- PBRM1 (polybromo 1)
- TSC1 (TSC complex subunit 1)
- BAP1 (BRCA1 associated deubiquitinase 1)
- STC2 (stanniocalcin 2)
- VHL (von Hippel-Lindau tumor suppressor)
- EPAS1 (endothelial PAS domain protein 1)
- VEGFA (vascular endothelial growth factor A)
- HIF1A (hypoxia inducible factor 1 subunit alpha)
- VCAN (versican)
